Organism: Homo sapiens
Source: miEAA, GO Annotations indirect mature

microRNAs (2):
hsa-miR-335-5p, hsa-miR-32-5p

microRNA set: zeaxanthin biosynthetic process (GO:1901827)
